# adult muscle system

Organism: Drosophila melanogaster
Source: FlyEnrichr library Anatomy GeneRIF Predicted zscore
Set type: genes predicted for the term from their co-expression with genes already linked to it

Genes (10):
- Inx3 (Innexin 3)
- Doc2 (Dorsocross2)
- ci (cubitus interruptus)
- hh (hedgehog)
- Inx2 (Innexin 2)
- ed (echinoid)
- en (engrailed)
- noc (no ocelli)
- shg (shotgun)
- drl (derailed)
